regulation of brown fat cell differentiation
Homo sapiens, Harmonizome dataset GO Biological Process Annotations 2015

Any process that modulates the rate, frequency, or extent of brown fat cell differentiation. Brown fat cell differentiation is the process in which a relatively unspecialized cell acquires specialized features of a brown adipocyte, an animal connective tissue cell involved in adaptive thermogenesis. Brown adipocytes contain multiple small droplets of triglycerides and a high number of mitochondria. (Gene Ontology, GO_0090335)

Link: http://amigo.geneontology.org/amigo/term/GO:0090335
Set type: biological process

Genes (6):
DUSP10, FNDC5, INS, MAPK14, METRNL, PTGS2
